find the closest genes around replication region
Homo sapiens, Enrichr library Enrichr Users Contributed Lists 2020

Set type: gene lists contributed by users
Resource: https://maayanlab.cloud/Enrichr

Genes (27):
- RCE1 (Ras converting CAAX endopeptidase 1)
- LSM2 (LSM2 homolog, U6 small nuclear RNA and mRNA degradation associated)
- LSM3 (LSM3 homolog, U6 small nuclear RNA and mRNA degradation associated)
- SHC1 (SHC adaptor protein 1)
- XBP1 (X-box binding protein 1)
- MRPL37 (mitochondrial ribosomal protein L37)
- PCF11 (PCF11 cleavage and polyadenylation factor subunit)
- URM1 (ubiquitin related modifier 1)
- MSH4 (mutS homolog 4)
- HES1 (hes family bHLH transcription factor 1)
- REV1 (REV1 DNA directed polymerase)
- GAB1 (GRB2 associated binding protein 1)
- ALG14 (ALG14 UDP-N-acetylglucosaminyltransferase subunit)
- SMC6 (structural maintenance of chromosomes 6)
- CDC45 (cell division cycle 45)
- ARV1 (ARV1 fatty acid homeostasis modulator)
- ATG7 (autophagy related 7)
- CPS1 (carbamoyl-phosphate synthase 1)
- SMC2 (structural maintenance of chromosomes 2)
- ELF1 (E74 like ETS transcription factor 1)
- ELP3 (elongator acetyltransferase complex subunit 3)
- FIG4 (FIG4 phosphoinositide 5-phosphatase)
- NOP9 (NOP9 nucleolar protein)
- MCM6 (minichromosome maintenance complex component 6)
- ENO1 (enolase 1)
- SMC3 (structural maintenance of chromosomes 3)
- GLO1 (glyoxalase I)
